GO term: non-replicative DNA transposition
Species: Gallus gallus
Database: Gene Ontology annotations
Description: Process by which a transposable element is excised from the donor site and integrated at the target site without replication of the element. Also referred to as cut-and-paste transposition.
Identifier: GO:0098038
Synonyms: cut-and-paste transposition; non-replicative transposition, DNA-mediated
Parent terms: is a DNA transposition
Aspect: biological process
Evidence codes: IBA biological aspect of ancestor; IEA electronic annotation

Genes annotated directly (1):
- PGBD5 (piggyBac transposable element derived 5): involved in, IEA; IBA
